Organism: Homo sapiens
Source: Rat Genome Database disease ontology annotations
Evidence codes: EXP inferred from experiment

Genes annotated directly (1):
- NMNAT1 (nicotinamide nucleotide adenylyltransferase 1): EXP from CTD PMID:22842230

Disease: Hereditary Macular Coloboma
Identifier: DOID:9004910
Synonyms: agenesis of macula; coloboma of macula; macular coloboma
Parent terms: is a coloboma
